Organism: Saccharomyces cerevisiae S288C
Source: Saccharomyces Genome Database phenotype annotations

Genes whose perturbation gives this phenotype (1):
- HXK2 (hexokinase 2): null, classical genetics, slower rate of fructose utilization in the null mutant relative to wt PMID:38697344

Phenotype: utilization of carbon source: decreased rate (fructose)
Parent terms: is a utilization of carbon source: decreased rate
